LEUKOENCEPHALOPATHY, DEVELOPMENTAL DELAY, AND EPISODIC NEUROLOGIC REGRESSION SYNDROME
Homo sapiens, Rat Genome Database disease ontology annotations

A disease characterized by global developmental delay apparent in early childhood, followed by episodic neurologic regression or decompensation associated with systemic stress, such as febrile infection. Affected individuals have hypotonia, gait difficulties or ataxia, poor or absent speech with dysarthria, and variable motor abnormalities, including spasticity, dystonia, extrapyramidal signs, and tremor. Brain imaging shows diffuse white matter abnormalities, poor myelination, thin corpus callosum, and generalized cerebral atrophy with enlarged ventricles. The clinical features of the disorder and the abnormal brain imaging findings are progressive.

Identifier: DOID:9003110
Synonyms: EIF2AK2-RELATED CONDITION; LEUDEN; LEUDEN SYNDROME
Parent terms: is a neurodegenerative disease; is a Leukoencephalopathies; is a Developmental Disabilities
Evidence codes: IAGP association of genotype and phenotype

Genes annotated directly (1):
- EIF2AK2 (eukaryotic translation initiation factor 2 alpha kinase 2): IAGP from ClinVar; IAGP from OMIM; IAGP from ClinVar PMID:25741868; 1 more
